pancreatic cancer ducatal upregulated
Homo sapiens, miEAA, Published Diseases mature

microRNAs (80):
- hsa-miR-1183
- hsa-miR-1228-3p
- hsa-miR-1249-3p
- hsa-miR-1250-5p
- hsa-miR-1252-5p
- hsa-miR-1257
- hsa-miR-126-5p
- hsa-miR-1262
- hsa-miR-1265
- hsa-miR-1268a
- hsa-miR-129-5p
- hsa-miR-1293
- hsa-miR-1303
- hsa-miR-1306-3p
- hsa-miR-130a-5p
- hsa-miR-130b-5p
- hsa-miR-132-5p
- hsa-miR-133a-3p
- hsa-miR-135a-3p
- hsa-miR-135a-5p
- hsa-miR-135b-5p
- hsa-miR-138-5p
- hsa-miR-16-5p
- hsa-miR-187-3p
- hsa-miR-1909-5p
- hsa-miR-193b-3p
- hsa-miR-194-3p
- hsa-miR-196a-5p
- hsa-miR-196b-5p
- hsa-miR-19b-1-5p
- hsa-miR-203a-3p
- hsa-miR-204-5p
- hsa-miR-206
- hsa-miR-23b-3p
- hsa-miR-26b-5p
- hsa-miR-296-3p
- hsa-miR-297
- hsa-miR-29b-1-5p
- hsa-miR-302d-3p
- hsa-miR-30b-3p
- hsa-miR-32-3p
- hsa-miR-331-5p
- hsa-miR-34a-5p
- hsa-miR-365a-3p
- hsa-miR-374a-5p
- hsa-miR-374b-3p
- hsa-miR-432-5p
- hsa-miR-449b-5p
- hsa-miR-450a-5p
- hsa-miR-486-5p
- hsa-miR-498-5p
- hsa-miR-508-3p
- hsa-miR-509-3p
- hsa-miR-510-5p
- hsa-miR-513a-3p
- hsa-miR-516b-3p
- hsa-miR-517a-3p
- hsa-miR-539-5p
- hsa-miR-548b-5p
- hsa-miR-563
- hsa-miR-567
- hsa-miR-574-5p
- hsa-miR-576-5p
- hsa-miR-595
- hsa-miR-608
- hsa-miR-615-5p
- hsa-miR-619-3p
- hsa-miR-630
- hsa-miR-645
- hsa-miR-668-3p
- hsa-miR-744-3p
- hsa-miR-760
- hsa-miR-885-5p
- hsa-miR-892a
- hsa-miR-9-5p
- hsa-miR-920
- hsa-miR-92a-3p
- hsa-miR-943
- hsa-miR-98-5p
- hsa-miR-99b-3p
